# Dysgnathia complex

Organism: Homo sapiens
Source: Enrichr library Rare Diseases AutoRIF ARCHS4 Predictions
Set type: genes associated with a disease
Resource: https://amp.pharm.mssm.edu/geneshot/

Genes (200):
C11orf40, RFX4, TECTA, TCEAL9, PTPRD, FAM13A, ZBTB20, DENND2B, HMGN2P4, TPBG, SOX2, DNAL1, POU3F4, ZAR1L, NPAS3, RFX3, GTF2A1L, DIPK2A, BTG4, C4orf36, AUTS2, COL4A5, TCF12, SAXO1, RP3-454G6.2,
TENM4, ARMC2, FAT4, NLRP13, APCDD1, ENAH, ZAR1, MEST, IGDCC4, PAIP1, CDH2, EFHC1, NLRP11, PIPSL, CACHD1, FAM229B, GDF9, TUBB7P, MAGI2, CHD7, TMEM132C, ZBTB8A, DPPA3, CHCHD3, SALL1,
OOSP2, EPHB2, SKIDA1, FZD3, FNBP1L, TUBB8P7, DOCK7, EPHA4, NR2F1, TRIM77, ZFHX4, LMX1A, TMSB15B, CBX5, KATNAL1, RNFT2, BTBD7P1, PDZRN3, EFS, IFT22, IGDCC3, ZNF677, DCHS1, CIBAR1, CDH11,
FLRT2, TNFRSF19, IL17RD, ARHGAP28, DPPA5, NTN1, SLC6A5, C14orf132, NFATC4, REC114, PXYLP1, LRRN1, OOSP1, UNC13C, SH2D4A, TSPAN11, ZNF521, STOX2, EFCAB11, WASF3, FLRT3, RPS27, ADGRL3, POU3F2, MLF1,
SLITRK5, EBLN1, OOEP, SORCS2, SOHLH2, MN1, IFT81, EXOC5, ZNF423, SEPTIN11, RPL41, WEE2, IQUB, KPNA7, CDO1, TUBB8P6, BOD1, CFAP58, RCN2, WNT5A, TUBBP5, MTCO3P12, PYGO1, ILDR2, NBEAL1,
DYNC2H1, NLRP9, LHFPL6, DDR2, FAT3, TMEM47, ZNF840P, VANGL2, PBX1, TUBB8P9, ZNF462, SDK2, HSF2BP, DNAI7, H1-1, PTTG1, FAM227A, TUBB8P4, CCDC27, HES1, FAM220A, MID1, GJC1, TMEM98, SULF1,
FOXB1, ANKRD6, INTU, EPHA3, PCDH18, SLIT2, SLC12A8, BCL2L10, TBCK, CFAP96, H1-8, TUBB8, MPDZ, FGFR2, STON1, PLEKHA5, TCF7L1, MACROH2A2, NREP, ZNF445, CSRP2, ZNF618, LGI1, NLRP4, SOX21,
TPRXL, TUBB8B, TMSB15A, ZNRF3, ACCSL, BEX3, ANKRD36BP1, FIGN, MTATP8P2, ZNF738, ACTL8, ZNF8, RP1-253B10.1, PFN2, DCDC2, SRGAP3, ZNF532, RGMA, GSTA4, IFTAP, TOX3, NEO1, EZHIP, RPL9, ABI2
